Organism: Homo sapiens
Source: Human Phenotype Ontology gene annotations
Further genes annotated only to more specific terms: 1531

Genes with this phenotype in their diseases (102):
- ADAMTS3 (ADAM metallopeptidase with thrombospondin type 1 motif 3): Hennekam syndrome (ORPHA:2136, occasional)
- AEBP1 (AE binding protein 1): Classical-like Ehlers-Danlos syndrome type 2 (ORPHA:536532, very frequent)
- ALDH3A2 (aldehyde dehydrogenase 3 family member A2): Sjögren-Larsson syndrome (ORPHA:816, occasional)
- ALPL (alkaline phosphatase, biomineralization associated): adult hypophosphatasia (OMIM:146300)
- ASAH1 (N-acylsphingosine amidohydrolase 1): Farber disease (ORPHA:333, occasional)
- ATP13A2 (ATPase cation transporting 13A2): Kufor-Rakeb syndrome (ORPHA:306674, occasional)
- AUTS2 (activator of transcription and developmental regulator AUTS2): Autism spectrum disorder due to AUTS2 deficiency (ORPHA:352490, occasional)
- BLTP1 (bridge-like lipid transfer protein family member 1): Alkuraya-Kucinskas syndrome (OMIM:617822)
- BRCA1 (BRCA1 DNA repair associated): Fanconi anemia (ORPHA:84, occasional)
- BRCA2 (BRCA2 DNA repair associated): Fanconi anemia (ORPHA:84, occasional)
- BRIP1 (BRCA1 interacting DNA helicase 1): Fanconi anemia (ORPHA:84, occasional)
- CCBE1 (collagen and calcium binding EGF domains 1): Hennekam syndrome (ORPHA:2136, occasional)
- CCN6 (cellular communication network factor 6): progressive pseudorheumatoid arthropathy of childhood (OMIM:208230)
- CCT5 (chaperonin containing TCP1 subunit 5): hereditary sensory and autonomic neuropathy with spastic paraplegia (OMIM:256840)
- CHD3 (chromodomain helicase DNA binding protein 3): Snijders Blok-Campeau syndrome (OMIM:618205)
- CHRNG (cholinergic receptor nicotinic gamma subunit): Autosomal recessive multiple pterygium syndrome (ORPHA:2990, frequent)
- CHST14 (carbohydrate sulfotransferase 14): Musculocontractural Ehlers-Danlos syndrome (ORPHA:2953, frequent)
- CNTNAP1 (contactin associated protein 1): congenital hypomyelinating neuropathy 3 (OMIM:618186)
- COL1A1 (collagen type I alpha 1 chain): Classical Ehlers-Danlos syndrome (ORPHA:287, occasional); Arthrochalasia Ehlers-Danlos syndrome (ORPHA:1899, frequent)
- COL1A2 (collagen type I alpha 2 chain): Arthrochalasia Ehlers-Danlos syndrome (ORPHA:1899, frequent)
- COL2A1 (collagen type II alpha 1 chain): Spondyloepiphyseal dysplasia congenita (ORPHA:94068, occasional); achondrogenesis type II (OMIM:200610)
- COL5A1 (collagen type V alpha 1 chain): Classical Ehlers-Danlos syndrome (ORPHA:287, occasional)
- COL5A2 (collagen type V alpha 2 chain): Classical Ehlers-Danlos syndrome (ORPHA:287, occasional)
- CPLX1 (complexin 1): Wolf-Hirschhorn syndrome (ORPHA:280, frequent)
- CPT2 (carnitine palmitoyltransferase 2): carnitine palmitoyl transferase II deficiency, neonatal form (OMIM:608836)
- CTBP1 (C-terminal binding protein 1): Wolf-Hirschhorn syndrome (ORPHA:280, frequent)
- DACT1 (dishevelled binding antagonist of beta catenin 1): Townes-Brocks syndrome (ORPHA:857, frequent)
- DCHS1 (dachsous cadherin-related 1): van Maldergem syndrome 1 (OMIM:601390)
- DHODH (dihydroorotate dehydrogenase (quinone)): postaxial acrofacial dysostosis (OMIM:263750)
- DSE (dermatan sulfate epimerase): Musculocontractural Ehlers-Danlos syndrome (ORPHA:2953, frequent)
- DYNC1H1 (dynein cytoplasmic 1 heavy chain 1): autosomal dominant childhood-onset proximal spinal muscular atrophy without contractures (OMIM:158600)
- DYRK1A (dual specificity tyrosine phosphorylation regulated kinase 1A): DYRK1A-related intellectual disability syndrome due to 21q22.13q22.2 microdeletion (ORPHA:268261, frequent)
- ERCC4 (ERCC excision repair 4, endonuclease catalytic subunit): Fanconi anemia (ORPHA:84, occasional)
- ERLIN2 (ER lipid raft associated 2): spastic paraplegia 18a, autosomal dominant (OMIM:620512, 1/5)
- EXOSC3 (exosome component 3): pontocerebellar hypoplasia type 1B (OMIM:614678)
- FAAP100 (FA core complex associated protein 100): Fanconi anemia (ORPHA:84, occasional)
- FANCA (FA complementation group A): Fanconi anemia (ORPHA:84, occasional)
- FANCB (FA complementation group B): Fanconi anemia (ORPHA:84, occasional)
- FANCC (FA complementation group C): Fanconi anemia (ORPHA:84, occasional)
- FANCD2 (FA complementation group D2): Fanconi anemia (ORPHA:84, occasional)
- FANCE (FA complementation group E): Fanconi anemia (ORPHA:84, occasional)
- FANCF (FA complementation group F): Fanconi anemia (ORPHA:84, occasional)
- FANCG (FA complementation group G): Fanconi anemia (ORPHA:84, occasional)
- FANCI (FA complementation group I): Fanconi anemia (ORPHA:84, occasional)
- FANCL (FA complementation group L): Fanconi anemia (ORPHA:84, occasional)
- FANCM (FA complementation group M): Fanconi anemia (ORPHA:84, occasional)
- FAT4 (FAT atypical cadherin 4): Hennekam syndrome (ORPHA:2136, occasional)
- FXN (frataxin): Friedreich ataxia (ORPHA:95, frequent)
- GDAP1 (ganglioside induced differentiation associated protein 1): Charcot-Marie-Tooth disease type 4A (ORPHA:99948, very frequent)
- GJB6 (gap junction protein beta 6): Clouston syndrome (OMIM:129500)
- HARS1 (histidyl-tRNA synthetase 1): Autosomal dominant Charcot-Marie-Tooth disease type 2W (ORPHA:488333, frequent)
- HINT1 (histidine triad nucleotide binding protein 1): Autosomal recessive axonal neuropathy with neuromyotonia (ORPHA:324442, frequent); Gamstorp-Wohlfart syndrome (OMIM:137200)
- HK1 (hexokinase 1): Charcot-Marie-Tooth disease type 4G (ORPHA:99953, very frequent)
- HNRNPA1 (heterogeneous nuclear ribonucleoprotein A1): distal myopathy 3 (OMIM:610099)
- LETM1 (leucine zipper and EF-hand containing transmembrane protein 1): Wolf-Hirschhorn syndrome (ORPHA:280, frequent)
- LMNA (lamin A/C): Heart-hand syndrome, Slovenian type (ORPHA:168796, very frequent); Charcot-Marie-Tooth disease type 2B1 (ORPHA:98856, frequent)
- MAD2L2 (mitotic arrest deficient 2 like 2): Fanconi anemia (ORPHA:84, occasional)
- MED13L (mediator complex subunit 13L): Developmental delay-facial dysmorphism syndrome due to MED13L deficiency (ORPHA:369891, occasional)
- MFN2 (mitofusin 2): Autosomal dominant Charcot-Marie-Tooth disease type 2A2 (ORPHA:99947, very frequent)
- MYH14 (myosin heavy chain 14): peripheral neuropathy-myopathy-hoarseness-hearing loss syndrome (OMIM:614369, 10/15)
- MYH3 (myosin heavy chain 3): Autosomal recessive multiple pterygium syndrome (ORPHA:2990, frequent)
- MYO9A (myosin IXA): myasthenic syndrome, congenital, 24, presynaptic (OMIM:618198)
- NDRG1 (N-myc downstream regulated 1): Charcot-Marie-Tooth disease type 4D (ORPHA:99950, frequent)
- NEFL (neurofilament light chain): Autosomal dominant Charcot-Marie-Tooth disease type 2E (ORPHA:99939, very frequent)
- NEK9 (NIMA related kinase 9): Nevus comedonicus syndrome (ORPHA:64754, occasional)
- NELFA (negative elongation factor complex member A): Wolf-Hirschhorn syndrome (ORPHA:280, frequent)
- NSD2 (nuclear receptor binding SET domain protein 2): Wolf-Hirschhorn syndrome (ORPHA:280, frequent)
- PALB2 (partner and localizer of BRCA2): Fanconi anemia (ORPHA:84, occasional)
- PEX7 (peroxisomal biogenesis factor 7): Adult Refsum disease (ORPHA:773, very frequent)
- PHYH (phytanoyl-CoA 2-hydroxylase): Adult Refsum disease (ORPHA:773, very frequent)
- PIGA (phosphatidylinositol glycan anchor biosynthesis class A): multiple congenital anomalies-hypotonia-seizures syndrome 2 (OMIM:300868, 1/1)
- PIGG (phosphatidylinositol glycan anchor biosynthesis class G (EMM blood group)): Wolf-Hirschhorn syndrome (ORPHA:280, frequent)
- POR (cytochrome p450 oxidoreductase): Congenital adrenal hyperplasia due to cytochrome P450 oxidoreductase deficiency (ORPHA:95699, occasional)
- PRDM5 (PR/SET domain 5): Brittle cornea syndrome (ORPHA:90354, frequent)
- PTRH2 (peptidyl-tRNA hydrolase 2): Infantile multisystem neurologic-endocrine-pancreatic disease (ORPHA:456312, frequent)
- RAD51 (RAD51 recombinase): Fanconi anemia (ORPHA:84, occasional)
- RAD51C (RAD51 paralog C): Fanconi anemia (ORPHA:84, occasional)
- RAI1 (retinoic acid induced 1): PMP22-RAI1 contiguous gene duplication syndrome (ORPHA:477817, frequent)
- RFWD3 (ring finger and WD repeat domain 3): Fanconi anemia (ORPHA:84, occasional)
- SACS (sacsin molecular chaperone): Autosomal recessive spastic ataxia of Charlevoix-Saguenay (ORPHA:98, occasional)
- SALL1 (spalt like transcription factor 1): Townes-Brocks syndrome (ORPHA:857, frequent)
- SBF2 (SET binding factor 2): Charcot-Marie-Tooth disease type 4B2 (ORPHA:99956, very frequent)
- SH3TC2 (SH3 domain and tetratricopeptide repeats 2): Charcot-Marie-Tooth disease type 4C (ORPHA:99949, very frequent)
- SLC17A5 (solute carrier family 17 member 5): free sialic acid storage disease, infantile form (OMIM:269920)
- SLC18A2 (solute carrier family 18 member A2): Brain dopamine-serotonin vesicular transport disease (ORPHA:352649, very frequent)
- SLC25A24 (solute carrier family 25 member 24): Gorlin-Chaudhry-Moss syndrome (ORPHA:2095, very frequent)
- SLC9A6 (solute carrier family 9 member A6): Christianson syndrome (OMIM:300243)
- SLURP1 (secreted LY6/PLAUR domain containing 1): Mal de Meleda (ORPHA:87503, very frequent)
- SLX4 (SLX4 structure-specific endonuclease subunit): Fanconi anemia (ORPHA:84, occasional)
- SPART (spartin): Autosomal recessive spastic paraplegia type 20 (ORPHA:101000, frequent)
- SYT1 (synaptotagmin 1): infantile hypotonia-oculomotor anomalies-hyperkinetic movements-developmental delay syndrome (OMIM:618218)
- TAF2 (TATA-box binding protein associated factor 2): microcephaly-thin corpus callosum-intellectual disability syndrome (OMIM:615599, 2/2); Microcephaly-thin corpus callosum-intellectual disability syndrome (ORPHA:397951, occasional)
- TMEM216 (transmembrane protein 216): Joubert syndrome 2 (OMIM:608091)
- TNXB (tenascin XB): Classical-like Ehlers-Danlos syndrome type 1 (ORPHA:230839, very frequent)
- TREM2 (triggering receptor expressed on myeloid cells 2): polycystic lipomembranous osteodysplasia with sclerosing leukoencephalopathy 1 (OMIM:221770)
- TRPV4 (transient receptor potential cation channel subfamily V member 4): spondylometaphyseal dysplasia, Kozlowski type (OMIM:184252)
- TYROBP (transmembrane immune signaling adaptor TYROBP): polycystic lipomembranous osteodysplasia with sclerosing leukoencephalopathy 1 (OMIM:221770)
- UBE2T (ubiquitin conjugating enzyme E2 T): Fanconi anemia (ORPHA:84, occasional)
- VRK1 (VRK serine/threonine kinase 1): pontocerebellar hypoplasia type 1A (OMIM:607596)
- XRCC2 (X-ray repair cross complementing 2): Fanconi anemia (ORPHA:84, occasional)
- YARS1 (tyrosyl-tRNA synthetase 1): Charcot-Marie-Tooth disease dominant intermediate C (OMIM:608323)
- ZNF469 (zinc finger protein 469): Brittle cornea syndrome (ORPHA:90354, frequent)

Genes in whose patients this phenotype was looked for and not seen (2):
- BMPR1B : brachydactyly type A1D (OMIM:616849, 0/2)
- CDH3 : congenital hypotrichosis with juvenile macular dystrophy (OMIM:601553, 0/1)

Phenotype: Abnormal foot morphology
An abnormality of the skeleton of foot.
Identifier: HP:0001760
Synonyms: Abnormal feet structure; Abnormality of the feet; Abnormality of the foot; Foot deformities; Foot deformity
Parent terms: is a Abnormality of the lower limb
Child terms with annotated genes: Pes cavus (315); Pes planus (406); Broad foot (40); Abnormal toe morphology (795); Narrow foot (6); Abnormal metatarsal morphology (165); Long foot (27); Split foot (14); Abnormality of the tarsal bones (138); Podagra (1); Autoamputation of foot (2); Foot osteomyelitis (3); Abnormal Achilles tendon morphology (66); Positional foot deformity (504); Aplasia/Hypoplasia involving bones of the feet (311); Medial deviation of the foot (1); Ankylosis of feet small joints (1); Medial rotation of the medial malleolus (1); Foot joint contracture (160); Osteolysis involving bones of the feet (13); Duplication involving bones of the feet (142); Synostosis involving bones of the feet (33); Structural foot deformity (4); Abnormal foot bone ossification (13); Prominent subcalcaneal fat pad (1); Abnormality of the plantar skin of foot (168); Hindfoot deformity (171)
